# neonates

Organism: Homo sapiens
Source: Harmonizome dataset GeneRIF Biological Term Annotations
Set type: biological term
Association: gene-biological term associations from literature-supported statements describing functions of genes
Measurement: association by literature curation

Genes (126):
- WAS (WASP actin nucleation promoting factor)
- COMT (catechol-O-methyltransferase)
- DEFB4A (defensin beta 4A)
- IL10 (interleukin 10)
- UCP2 (uncoupling protein 2)
- VTCN1 (V-set domain containing T cell activation inhibitor 1)
- VWF (von Willebrand factor)
- SFTPA1 (surfactant protein A1)
- IL4R (interleukin 4 receptor)
- CD80 (CD80 molecule)
- CFTR (CF transmembrane conductance regulator)
- LEP (leptin)
- HMOX1 (heme oxygenase 1)
- SLCO1B1 (solute carrier organic anion transporter family member 1B1)
- RNASE2 (ribonuclease A family member 2)
- HSPA1A (heat shock protein family A (Hsp70) member 1A)
- ABCA12 (ATP binding cassette subfamily A member 12)
- CD163 (CD163 molecule)
- ADIPOQ (adiponectin, C1Q and collagen domain containing)
- F5 (coagulation factor V)
- TGFB1 (transforming growth factor beta 1)
- MICA (MHC class I polypeptide-related sequence A)
- GH2 (growth hormone 2)
- EPO (erythropoietin)
- MBL2 (mannose binding lectin 2)
- NR3C2 (nuclear receptor subfamily 3 group C member 2)
- IGFBP3 (insulin like growth factor binding protein 3)
- APOE (apolipoprotein E)
- FOXP3 (forkhead box P3)
- FAS (Fas cell surface death receptor)
- HFE (homeostatic iron regulator)
- VEGFA (vascular endothelial growth factor A)
- AQP2 (aquaporin 2)
- FGF7 (fibroblast growth factor 7)
- HYOU1 (hypoxia up-regulated 1)
- EFNB2 (ephrin B2)
- CRP (C-reactive protein)
- GJB2 (gap junction protein beta 2)
- F2 (coagulation factor II, thrombin)
- PPARG (peroxisome proliferator activated receptor gamma)
- RFC1 (replication factor C subunit 1)
- PTGS2 (prostaglandin-endoperoxide synthase 2)
- CXCL8 (C-X-C motif chemokine ligand 8)
- CD86 (CD86 molecule)
- MMP9 (matrix metallopeptidase 9)
- IL6 (interleukin 6)
- CYP2D6 (cytochrome P450 family 2 subfamily D member 6 (gene/pseudogene))
- GHRL (ghrelin and obestatin prepropeptide)
- TIMP2 (TIMP metallopeptidase inhibitor 2)
- CST3 (cystatin C)
- PTPRC (protein tyrosine phosphatase receptor type C)
- GCK (glucokinase)
- LGALS3 (galectin 3)
- CNR1 (cannabinoid receptor 1)
- IFNG (interferon gamma)
- DISC1 (DISC1 scaffold protein)
- UCN (urocortin)
- HMGB1 (high mobility group box 1)
- CXCL10 (C-X-C motif chemokine ligand 10)
- HIF1A (hypoxia inducible factor 1 subunit alpha)
- SFTPB (surfactant protein B)
- PLAUR (plasminogen activator, urokinase receptor)
- HBA2 (hemoglobin subunit alpha 2)
- EDN1 (endothelin 1)
- FGF21 (fibroblast growth factor 21)
- PNPO (pyridoxamine 5'-phosphate oxidase)
- MMP2 (matrix metallopeptidase 2)
- FTO (FTO alpha-ketoglutarate dependent dioxygenase)
- CCL2 (C-C motif chemokine ligand 2)
- GSTM1 (glutathione S-transferase mu 1)
- PYY (peptide YY)
- PROS1 (protein S)
- SPP1 (secreted phosphoprotein 1)
- MAOA (monoamine oxidase A)
- F3 (coagulation factor III, tissue factor)
- PLA2G7 (phospholipase A2 group VII)
- TNF (tumor necrosis factor)
- PRSS1 (serine protease 1)
- TSHR (thyroid stimulating hormone receptor)
- TNFRSF1B (TNF receptor superfamily member 1B)
- IL18 (interleukin 18)
- THPO (thrombopoietin)
- IL1B (interleukin 1 beta)
- TMEM70 (transmembrane protein 70)
- CCN2 (cellular communication network factor 2)
- BMAL1 (basic helix-loop-helix ARNT like 1)
- FGA (fibrinogen alpha chain)
- LTF (lactotransferrin)
- NR3C1 (nuclear receptor subfamily 3 group C member 1)
- SCNN1A (sodium channel epithelial 1 subunit alpha)
- ACE (angiotensin I converting enzyme)
- EPHB2 (EPH receptor B2)
- G6PD (glucose-6-phosphate dehydrogenase)
- ACADM (acyl-CoA dehydrogenase medium chain)
- UGT1A1 (UDP glucuronosyltransferase family 1 member A1)
- TLR4 (toll like receptor 4)
- PF4 (platelet factor 4)
- KCNJ11 (potassium inwardly rectifying channel subfamily J member 11)
- ABCC8 (ATP binding cassette subfamily C member 8)
- TNFRSF1A (TNF receptor superfamily member 1A)
- ALPL (alkaline phosphatase, biomineralization associated)
- IL11 (interleukin 11)
- CCL5 (C-C motif chemokine ligand 5)
- PROC (protein C, inactivator of coagulation factors Va and VIIIa)
- ENG (endoglin)
- GATA1 (GATA binding protein 1)
- LBP (lipopolysaccharide binding protein)
- CXCL1 (C-X-C motif chemokine ligand 1)
- CD274 (CD274 molecule)
- FLT1 (fms related receptor tyrosine kinase 1)
- UCP3 (uncoupling protein 3)
- CRY1 (cryptochrome circadian regulator 1)
- IRS1 (insulin receptor substrate 1)
- SPINK1 (serine peptidase inhibitor Kazal type 1)
- FCGR1A (Fc gamma receptor Ia)
- DRD2 (dopamine receptor D2)
- LCN2 (lipocalin 2)
- MAOB (monoamine oxidase B)
- NPPB (natriuretic peptide B)
- SCGB1A1 (secretoglobin family 1A member 1)
- IGF1 (insulin like growth factor 1)
- PTX3 (pentraxin 3)
- SERPINC1 (serpin family C member 1)
- TIMP1 (TIMP metallopeptidase inhibitor 1)
- KCNQ2 (potassium voltage-gated channel subfamily Q member 2)
- TLR2 (toll like receptor 2)
